GO term: regulation of relaxation of cardiac muscle
Species: Rattus norvegicus
Database: Gene Ontology annotations
Description: Any process that modulates the frequency, rate or extent of relaxation of cardiac muscle.
Identifier: GO:1901897
Parent terms: is a regulation of relaxation of muscle
Regulates: regulates relaxation of cardiac muscle
Child terms with annotated genes: negative regulation of relaxation of cardiac muscle (2); positive regulation of relaxation of cardiac muscle (2)
Aspect: biological process
Evidence codes: IBA biological aspect of ancestor; IDA direct assay; IEA electronic annotation; IMP mutant phenotype; ISO sequence orthology

Genes annotated directly (4):
- Akap6 (A-kinase anchoring protein 6): involved in, IMP PMID:11179196; IBA
- Camk2d (calcium/calmodulin-dependent protein kinase II delta): involved in, IDA PMID:23283722; ISO
- Camk2g (calcium/calmodulin-dependent protein kinase II gamma): involved in, IEA; ISO
- Ttn (titin): involved in, ISO

Further genes annotated to more specific terms (4):
- Hrc (histidine rich calcium binding protein)
- Chga (chromogranin A)
- Pde4b (phosphodiesterase 4B)
- Pde4d (phosphodiesterase 4D)
